Relations of Homo sapiens C1orf220 in curated interaction databases, through Pathway Commons

C1orf220 interacts with ATG4A (IntAct/BioGRID) [PMID 26186194, 28514442, 33961781]; HCCS (IntAct/BioGRID) [PMID 26186194, 28514442, 33961781]; NNT (BioGRID) [PMID 26186194]; NUDT15 (IntAct/BioGRID) [PMID 26186194, 28514442, 33961781]; OXLD1 (IntAct/BioGRID) [PMID 26186194, 28514442, 33961781]; PDPR (BioGRID) [PMID 26186194].